Human astrovirus 4 3C-like serine protease motif
Homo sapiens, Enrichr library Virus-Host PPI P-HIPSTer 2020

Set type: human proteins that interact, or are predicted to interact, with a virus or viral protein
Resource: http://phipster.org/

Genes (24):
- SFN (stratifin)
- APP (amyloid beta precursor protein)
- AR (androgen receptor)
- NR4A1 (nuclear receptor subfamily 4 group A member 1)
- YWHAZ (tyrosine 3-monooxygenase/tryptophan 5-monooxygenase activation protein zeta)
- YWHAH (tyrosine 3-monooxygenase/tryptophan 5-monooxygenase activation protein eta)
- ESR1 (estrogen receptor 1)
- VHL (von Hippel-Lindau tumor suppressor)
- RARA (retinoic acid receptor alpha)
- YWHAB (tyrosine 3-monooxygenase/tryptophan 5-monooxygenase activation protein beta)
- SRC (SRC proto-oncogene, non-receptor tyrosine kinase)
- YWHAG (tyrosine 3-monooxygenase/tryptophan 5-monooxygenase activation protein gamma)
- PPARG (peroxisome proliferator activated receptor gamma)
- STAT3 (signal transducer and activator of transcription 3)
- BAG3 (BAG cochaperone 3)
- ATM (ATM serine/threonine kinase)
- TYSND1 (trypsin like peroxisomal matrix peptidase 1)
- HTRA3 (HtrA serine peptidase 3)
- STAT1 (signal transducer and activator of transcription 1)
- BRCA1 (BRCA1 DNA repair associated)
- GRB2 (growth factor receptor bound protein 2)
- YWHAQ (tyrosine 3-monooxygenase/tryptophan 5-monooxygenase activation protein theta)
- YWHAE (tyrosine 3-monooxygenase/tryptophan 5-monooxygenase activation protein epsilon)
- NR3C1 (nuclear receptor subfamily 3 group C member 1)
